Organism: Drosophila melanogaster
Source: Alliance of Genome Resources curated wild-type expression

Genes expressed here (57):
- tara (taranis): (embryonic stage 11, RNA in situ); (embryonic stage 12, RNA in situ)
- Fer2LCH (Ferritin 2 light chain homologue): (embryonic stage 13, RNA in situ) PMID:17603097; (embryonic stage 12, RNA in situ) PMID:17603097; 1 more
- Npc2h (Niemann-Pick type C-2h): (embryonic stage 11, RNA in situ); (embryonic stage 12, RNA in situ)
- Mes2 (Mesoderm-expressed 2): (embryonic stage 16, immunohistochemistry) PMID:17029287
- Noc1 (Nucleolar complex protein 1): (embryonic stage 11, RNA in situ); (embryonic stage 12, RNA in situ)
- E(spl)mbeta-HLH (Enhancer of split mbeta, helix-loop-helix): (embryonic stage 12, RNA in situ); (embryonic stage 11, RNA in situ)
- how (held out wings): (embryonic stage 12, RNA in situ); (embryonic stage 11, RNA in situ)
- Sema5c (Semaphorin 5c): (embryonic stage 12, RNA in situ) PMID:11458392; (embryonic stage 12, immunohistochemistry) PMID:11458392
- Adhr (Adh-related): (embryonic stage 11, RNA in situ); (embryonic stage 12, RNA in situ)
- CG14722 (uncharacterized protein): (embryonic stage 12, RNA in situ); (embryonic stage 11, RNA in situ)
- CG42788 (uncharacterized protein): (embryonic stage 11, RNA in situ); (embryonic stage 12, RNA in situ)
- srp (serpent): (embryonic stage 12, RNA in situ); (embryonic stage 15, immunohistochemistry) PMID:11841504; 2 more
- rump (rumpelstiltskin): (embryonic stage 12, RNA in situ); (embryonic stage 11, RNA in situ)
- CG9743 (uncharacterized protein): (embryonic stage 12, RNA in situ); (embryonic stage 11, RNA in situ)
- nclb (no child left behind): (embryonic stage 11, RNA in situ); (embryonic stage 12, RNA in situ)
- Plod (procollagen lysyl hydroxylase): (embryonic stage 15, in situ reporter) PMID:20888931; (embryonic stage 13, RNA in situ) PMID:20888931; 11 more
- CG1416 (uncharacterized protein): (embryonic stage 11, RNA in situ); (embryonic stage 12, RNA in situ)
- Fer1HCH (Ferritin 1 heavy chain homologue): (embryonic stage 13, RNA in situ) PMID:17603097; (embryonic stage 14, RNA in situ) PMID:17603097; 1 more
- CG8461 (uncharacterized protein): (embryonic stage 11, RNA in situ); (embryonic stage 12, RNA in situ)
- Nrt (Neurotactin): (embryonic stage, immunohistochemistry) PMID:2100266; (embryonic stage, RNA in situ) PMID:2100266
- CG8036 (uncharacterized protein): (embryonic stage 11, RNA in situ); (embryonic stage 12, RNA in situ)
- CG5989 (uncharacterized protein): (embryonic stage 12, RNA in situ); (embryonic stage 11, RNA in situ)
- Gs1 (Glutamine synthetase 1): (embryonic stage 11, RNA in situ); (embryonic stage 12, RNA in situ)
- AP-2alpha (Adaptor Protein complex 2, alpha subunit): (embryonic stage, western) PMID:9285813
- Dhpr (Dihydropteridine reductase): (embryonic stage 11, RNA in situ); (embryonic stage 12, RNA in situ)
- LanB1 (LanB1): (embryonic stage 15, immunohistochemistry) PMID:10705444
- PNPase (Polynucleotide phosphorylase): (embryonic stage 12, RNA in situ); (embryonic stage 11, RNA in situ)
- apolpp (apolipophorin): (embryonic stage 14, RNA in situ) PMID:8702812
- Oda (Ornithine decarboxylase antizyme): (embryonic stage 15, northern) PMID:8878684; (dorsal closure stage, northern) PMID:8878684; 6 more
- bgm (bubblegum): (embryonic stage 12, RNA in situ); (embryonic stage 11, RNA in situ)
- CG7227 (uncharacterized protein): (embryonic stage 11, RNA in situ); (embryonic stage 12, RNA in situ)
- Acer (Angiotensin-converting enzyme-related): (embryonic stage 12, RNA in situ); (embryonic stage 11, RNA in situ)
- CG11417 (uncharacterized protein): (embryonic stage 11, RNA in situ); (embryonic stage 12, RNA in situ)
- en (engrailed): (embryonic stage 13, in situ reporter) PMID:2110923; (embryonic stage 12, in situ reporter) PMID:2110923
- Mtap (Methylthioadenosine phosphorylase): (embryonic stage 13, RNA in situ) PMID:17534888; (embryonic stage 14, RNA in situ) PMID:17534888
- trol (terribly reduced optic lobes): (embryonic stage 15, RNA in situ) PMID:10824099
- Gdh (Glutamate dehydrogenase): (embryonic stage 12, RNA in situ); (embryonic stage 15, RNA in situ) PMID:10992165; 6 more
- eIF3j (eukaryotic translation initiation factor 3 subunit j): (embryonic stage 12, RNA in situ); (embryonic stage 11, RNA in situ)
- Pfdn5 (Prefoldin 5): (embryonic stage 11, RNA in situ); (embryonic stage 12, RNA in situ)
- Pxn (Peroxidasin): (embryonic stage 16, immunohistochemistry) PMID:9362473
- Trap1 (Trap1): (embryonic stage 14, RNA in situ) PMID:10960787
- Ubx (Ultrabithorax): (embryonic stage 15, in situ reporter) PMID:1979031
- UQCR-C2 (Ubiquinol-cytochrome c reductase core protein 2): (embryonic stage 11, RNA in situ); (embryonic stage 12, RNA in situ)
- Trm7-32 (tRNA methyltransferase 7-32): (embryonic stage 11, RNA in situ); (embryonic stage 12, RNA in situ)
- NLaz (Neural Lazarillo): (embryonic stage, immunohistochemistry) PMID:10949044; (embryonic stage 13, RNA in situ) PMID:10949044; 1 more
- Hr78 (Hormone-receptor-like in 78): (embryonic stage 11, RNA in situ); (embryonic stage 12, RNA in situ)
- Sirup (Starvation-upregulated protein): (embryonic stage 12, RNA in situ); (embryonic stage 11, RNA in situ)
- su(Hw) (suppressor of Hairy wing): (embryonic stage 12, RNA in situ); (embryonic stage 11, RNA in situ)
- out (outsiders): (embryonic stage 12, RNA in situ); (embryonic stage 11, RNA in situ)
- Mef2 (Myocyte enhancer factor 2): (embryonic stage, northern) PMID:7605749
- Pdp1 (PAR-domain protein 1): (embryonic stage 14, RNA in situ) PMID:9409684; (embryonic stage 14, RNA in situ) PMID:10926776; 1 more
- GEFmeso (Guanine nucleotide exchange factor in mesoderm): (embryonic stage 12, RNA in situ); (embryonic stage 11, RNA in situ)
- pit (pitchoune): (embryonic stage 11, RNA in situ); (embryonic stage 12, RNA in situ)
- car (carnation): (embryonic stage 11, RNA in situ); (embryonic stage 12, RNA in situ)
- CG6415 (uncharacterized protein): (embryonic stage 12, RNA in situ); (embryonic stage 11, RNA in situ)
- Adh (Alcohol dehydrogenase): (embryonic stage 17, RNA in situ) PMID:17488184; (embryonic stage 16, RNA in situ) PMID:17488184; 2 more
- Paics (PAICS bifunctional enzyme): (embryonic stage 12, RNA in situ); (embryonic stage 11, RNA in situ)

Structure: fat body primordium
The fat body primordium after the gonadal sheath primordium splits from it during stage 14. By stage 15, the different primordia fuse to form a continuous layer (Hoshizaki et al., 1994). The precursor fat cells it contains continue differentiating until stage 17, when the primordium becomes the fat body proper (Campos-Ortega and Hartenstein, 1997).
Identifier: FBbt:00005067
Parent terms: is a primordium; is a somatic trunk mesoderm derivative
